Set: CARD6
Species: Homo sapiens
Database: Harmonizome dataset Pathway Commons Protein-Protein Interactions
Description: caspase recruitment domain family, member 6. This gene encodes a protein that contains a caspase recruitment domain (CARD), an antiparallel six-helical bundle that mediates homotypic protein-protein interactions. The encoded protein is a microtubule-associated protein that has been shown to interact with receptor-interacting protein kinases and positively modulate signal transduction pathways converging on activation of the inducible transcription factor NF-kB. [provided by RefSeq, Jul 2008] (NCBI Entrez Gene Database, 84674)
Link: http://www.ncbi.nlm.nih.gov/gene/84674
Set type: interacting protein
Association: protein-protein associations from low-throughput or high-throughput protein-protein interaction data
Measurement: association by data aggregation

Genes (4):
CARD8, NOD1, RIPK2, UBC
